Relations of Homo sapiens ADORA3 in curated interaction databases, through Pathway Commons

ADORA3 interacts with ATP12A (IntAct/BioGRID) [PMID 26186194, 28514442]; ATP1A3 (BioGRID) [PMID 26186194]; CAND2 (IntAct/BioGRID) [PMID 26186194, 28514442]; INTS3 (BioGRID) [PMID 26186194]; IPO11 (IntAct/BioGRID) [PMID 26186194, 28514442]; IPO9 (IntAct/BioGRID) [PMID 26186194, 28514442]; SAAL1 (BioGRID) [PMID 26186194]; TBC1D9B (IntAct/BioGRID) [PMID 26186194, 28514442]; TMEM11 (IntAct/BioGRID) [PMID 26186194, 28514442]; TNPO2 (BioGRID) [PMID 26186194]; TSPO (BioGRID) [PMID 33961781]; YWHAQ (BioGRID) [PMID 15324660]; YWHAZ (BioGRID) [PMID 15324660].